Organism: Mus musculus (genes given as human orthologs)
Source: Harmonizome dataset MPO Gene-Phenotype Associations
Set type: phenotype
Association: gene-phenotype associations from phenotyping studies of knockout mice
Measurement: association by various assays depending on phenotype

Genes (99):
- ADCY10 (adenylate cyclase 10)
- ADGRG2 (adhesion G protein-coupled receptor G2)
- AGFG1 (ArfGAP with FG repeats 1)
- AHR (aryl hydrocarbon receptor)
- AKAP4 (A-kinase anchoring protein 4)
- ARL6 (ARF like GTPase 6)
- ATAT1 (alpha tubulin acetyltransferase 1)
- ATP1A4 (ATPase Na+/K+ transporting subunit alpha 4)
- BBS1 (Bardet-Biedl syndrome 1)
- BBS2 (Bardet-Biedl syndrome 2)
- BBS4 (Bardet-Biedl syndrome 4)
- BRWD1 (bromodomain and WD repeat domain containing 1)
- CADM1 (cell adhesion molecule 1)
- CAMK4 (calcium/calmodulin dependent protein kinase IV)
- CDK16 (cyclin dependent kinase 16)
- CLIP1 (CAP-Gly domain containing linker protein 1)
- CNBD2 (cyclic nucleotide binding domain containing 2)
- CNOT7 (CCR4-NOT transcription complex subunit 7)
- CSNK2A2 (casein kinase 2 alpha 2)
- CUL4A (cullin 4A)
- CYP17A1 (cytochrome P450 family 17 subfamily A member 1)
- DPCD (deleted in primary ciliary dyskinesia homolog (mouse))
- DPY19L2 (dpy-19 like 2)
- DYNLT2 (dynein light chain Tctex-type 2)
- EGR4 (early growth response 4)
- ENO4 (enolase 4)
- ESR1 (estrogen receptor 1)
- FHL5 (four and a half LIM domains 5)
- FKBP4 (FKBP prolyl isomerase 4)
- FOXI1 (forkhead box I1)
- FOXJ1 (forkhead box J1)
- FOXN1 (forkhead box N1)
- FSHR (follicle stimulating hormone receptor)
- GMCL1 (germ cell-less 1, spermatogenesis associated)
- GNRHR (gonadotropin releasing hormone receptor)
- GOLGA3 (golgin A3)
- GOPC (golgi associated PDZ and coiled-coil motif containing)
- GPX4 (glutathione peroxidase 4)
- GRID2 (glutamate ionotropic receptor delta type subunit 2)
- HERC4 (HECT and RLD domain containing E3 ubiquitin protein ligase 4)
- HOOK1 (hook microtubule tethering protein 1)
- IDO1 (indoleamine 2,3-dioxygenase 1)
- ING2 (inhibitor of growth family member 2)
- KATNB1 (katanin regulatory subunit B1)
- KRT19 (keratin 19)
- LRP8 (LDL receptor related protein 8)
- MEIG1 (meiosis/spermiogenesis associated 1)
- MKKS (MKKS centrosomal shuttling protein)
- MNS1 (meiosis specific nuclear structural 1)
- NECTIN2 (nectin cell adhesion molecule 2)
- NEURL1 (neuralized E3 ubiquitin protein ligase 1)
- NME5 (NME/NM23 family member 5)
- NPC1 (NPC intracellular cholesterol transporter 1)
- NPHP1 (nephrocystin 1)
- NSUN7 (NOP2/Sun RNA methyltransferase family member 7)
- NUP210L (nucleoporin 210 like)
- OAZ3 (ornithine decarboxylase antizyme 3)
- OCA2 (OCA2 melanosomal transmembrane protein)
- ODF1 (outer dense fiber of sperm tails 1)
- ODF2 (outer dense fiber of sperm tails 2)
- PICK1 (protein interacting with PRKCA 1)
- PIP5K1A (phosphatidylinositol-4-phosphate 5-kinase type 1 alpha)
- PLA2G3 (phospholipase A2 group III)
- PMS2 (PMS1 homolog 2, mismatch repair system component)
- PPP1CC (protein phosphatase 1 catalytic subunit gamma)
- PRND (prion like protein doppel)
- PRSS21 (serine protease 21)
- QKI (QKI, KH domain containing RNA binding)
- RABL2A (RAB, member of RAS oncogene family like 2A)
- RIMBP3 (RIMS binding protein 3)
- ROS1 (ROS proto-oncogene 1, receptor tyrosine kinase)
- RXRB (retinoid X receptor beta)
- SELENOP (selenoprotein P)
- SEPTIN12 (septin 12)
- SEPTIN4 (septin 4)
- SIRT1 (sirtuin 1)
- SLC26A8 (solute carrier family 26 member 8)
- SLIRP (SRA stem-loop interacting RNA binding protein)
- SPACA1 (sperm acrosome associated 1)
- SPAG16 (sperm associated antigen 16)
- SPAG6 (sperm associated antigen 6)
- SPEF2 (sperm flagellar and cilia associated 2)
- SPINK2 (serine peptidase inhibitor Kazal type 2)
- SPMAP2 (sperm microtubule associated protein 2)
- TAF7L (TATA-box binding protein associated factor 7 like)
- TALDO1 (transaldolase 1)
- TEKT2 (tektin 2)
- TEKT3 (tektin 3)
- TEKT4 (tektin 4)
- TMF1 (TATA element modulatory factor 1)
- TNP1 (transition protein 1)
- TNP2 (transition protein 2)
- TPGS1 (tubulin polyglutamylase complex subunit 1)
- TTLL1 (TTL family tubulin polyglutamylase complex subunit L1)
- TTLL5 (tubulin tyrosine ligase like 5)
- UBE2B (ubiquitin conjugating enzyme E2 B)
- VDAC3 (voltage dependent anion channel 3)
- ZFP42 (ZFP42 zinc finger protein)
- ZPBP (zona pellucida binding protein)

Gene set: abnormal sperm flagellum morphology
any structural anomaly of the whiplike posterior filiform portion of the spermatozoon composed of a number of cytoskeletal elements whose proper assembly is critical for sperm motility; the mammalian flagellum is structurally divided into four major parts: the connecting piece, the midpiece, the principal piece, and the end piece (Mammalian Phenotype Ontology, MP_0008892)
Link: http://www.informatics.jax.org/searches/Phat.cgi?id=MP:0008892
